# MCOLN2

Organism: Homo sapiens
Source: miEAA, miRTarBase mature

microRNAs (32):
hsa-miR-8055, hsa-miR-26a-1-3p, hsa-miR-4708-5p, hsa-miR-4641, hsa-miR-1289, hsa-miR-4325, hsa-miR-4294, hsa-miR-143-3p, hsa-miR-92b-3p, hsa-miR-7703, hsa-miR-4534, hsa-miR-1304-3p, hsa-miR-6088, hsa-miR-32-5p, hsa-miR-367-3p, hsa-miR-601, hsa-miR-365b-3p, hsa-miR-129-5p, hsa-miR-6514-5p, hsa-miR-3129-5p, hsa-miR-25-3p, hsa-miR-4309, hsa-miR-92a-3p, hsa-miR-363-3p, hsa-miR-26a-2-3p,
hsa-miR-3198, hsa-miR-8082, hsa-miR-365a-3p, hsa-miR-199b-3p, hsa-miR-199a-3p, hsa-miR-4770, hsa-miR-6731-3p
